GO term: arginine binding
Species: Homo sapiens
Database: Gene Ontology annotations
Description: Binding to 2-amino-5-(carbamimidamido)pentanoic acid.
Identifier: GO:0034618
Synonyms: Arg binding
Parent terms: is a amino acid binding; is a carboxylic acid binding; is a cation binding
Aspect: molecular function
Evidence codes: IBA biological aspect of ancestor; IDA direct assay; IEA electronic annotation; IMP mutant phenotype; IPI physical interaction; ISS sequence or structural similarity; TAS traceable author statement

Genes annotated directly (8):
- CASTOR1 (cytosolic arginine sensor for mTORC1 subunit 1): enables, IDA PMID:26972053; IDA PMID:33594058; IBA
- NOS1 (nitric oxide synthase 1): enables, TAS PMID:17029414; IEA
- NOS2 (nitric oxide synthase 2): enables, ISS; IEA
- NOS3 (nitric oxide synthase 3): enables, IDA PMID:7488039; IEA
- RARS1 (arginyl-tRNA synthetase 1): enables, IEA
- SLC38A9 (solute carrier family 38 member 9): enables, ISS
- SLC7A6 (solute carrier family 7 member 6): enables, IDA (occurs in erythrocyte) PMID:19562367
- TM4SF5 (transmembrane 4 L six family member 5): enables, IMP PMID:30956113

Shown not to apply (1):
- CASTOR2 (cytosolic arginine sensor for mTORC1 subunit 2): enables, IDA PMID:26972053

Complexes and other annotated entities (2):
- CASTOR1 arginine-sensing complex: enables, IPI PMID:27487210
- CASTOR1-CASTOR2 arginine binding complex: enables, IDA PMID:26972053
